# pp2calpha

Organism: Homo sapiens
Source: Harmonizome dataset GeneRIF Biological Term Annotations
Set type: biological term
Association: gene-biological term associations from literature-supported statements describing functions of genes
Measurement: association by literature curation

Genes (7):
MAPK14, PTEN, PPP2CA, PPM1D, PAK1, CDC42, PPM1A
